iModulon: 11 iModulon
Species: Methylotuvimicrobium buryatense 5GB1
Database: iModulonDB, dataset modulome
Category: Uncharacterized
Method: independent component analysis of an RNA expression compendium
Expression variance explained: 0.71%

Member genes:
- EQU24_RS01635: EAL domain-containing protein [Signal transduction mechanisms]
- EQU24_RS01670: DUF2292 domain-containing protein
- EQU24_RS08770: 1-deoxy-D-xylulose-5-phosphate synthase [Coenzyme transport and metabolism]
- EQU24_RS08775: copper resistance protein [Inorganic ion transport and metabolism]
- EQU24_RS08780: copper resistance protein CopC [Function unknown]
- EQU24_RS08785: MMPL family transporter [Function unknown]
- EQU24_RS10820: efflux RND transporter periplasmic adaptor subunit [Cell wall/membrane/envelope biogenesis]
- EQU24_RS10825: multidrug efflux RND transporter permease subunit [Defense mechanisms]
- EQU24_RS10830: efflux transporter outer membrane subunit [Cell wall/membrane/envelope biogenesis]
- EQU24_RS10985: DUF4255 domain-containing protein [Function unknown]
- ctaD (EQU24_RS14125): cytochrome c oxidase subunit I [Energy production and conversion]
- coxB (EQU24_RS14130): cytochrome c oxidase subunit II [Energy production and conversion]
- EQU24_RS15345: VacJ family lipoprotein [Cell wall/membrane/envelope biogenesis]
- EQU24_RS15350: hopanoid biosynthesis associated membrane protein HpnM [Secondary metabolites biosynthesis, transport, and catabolism]
- hpnH (EQU24_RS15355): adenosyl-hopene transferase HpnH [Function unknown]
- EQU24_RS15360: phytoene/squalene synthase family protein [Lipid transport and metabolism]
- shc (EQU24_RS15365): squalene--hopene cyclase [Lipid transport and metabolism]
- EQU24_RS15370: phosphorylase [Nucleotide transport and metabolism]
- fliS (EQU24_RS17660): flagellar export chaperone FliS [Cell motility]
- EQU24_RS17690: flagellin [Cell motility]
- EQU24_RS18390: transposase [Replication, recombination and repair]
